Organism: Homo sapiens
Source: HGNC gene groups

Members (5):
CHRM1, CHRM2, CHRM3, CHRM4, CHRM5

Gene group: Cholinergic receptors muscarinic (CHRM)
Muscarinic receptors, or mAChRs, are acetylcholine receptors that form G protein-receptor complexes in the cell membranes of certain neurons and other cells. They play several roles, including acting as the main end-receptor stimulated by acetylcholine released from postganglionic fibers in the parasympathetic nervous system.  Muscarinic receptors were named as such because they are more sensitive to muscarine than to nicotine. Their counterparts are nicotinic acetylcholine receptors (nAChRs), receptor ion channels that are also important in the autonomic nervous system. Many drugs and other substances (for example pilocarpine and scopolamine ) manipulate these two distinct receptors by acting as selective agonists or antagonists. References: PMID:9647869.
Identifier: HGNC group 180
Parent terms: subgroup of Cholinergic receptors; subgroup of Amine receptors
